Organism: Homo sapiens
Source: Enrichr library Jensen DISEASES Experimental 2025
Set type: genes associated with a disease
Resource: http://diseases.jensenlab.org/

Genes (25):
C1orf141, CACNA1A, CAST, CLPTM1L, EFCAB11, ERAP1, ERAP2, ETV1, HLA-B, IL12RB2, IL23R, KCNK13, LOXL1, PML, RBAK, SLC6A18, SLC6A3, STOML1, TBC1D21, TDP1, TERT, ZNF212, ZNF282, ZNF398, ZNF783

Gene set: UVEAL DISEASE
